# regulation of keratinocyte apoptotic process (GO:1902172)

Organism: Homo sapiens
Source: miEAA, GO Annotations indirect mature

microRNAs (149):
hsa-miR-3175, hsa-miR-4447, hsa-miR-5692b, hsa-miR-5581-5p, hsa-miR-6791-3p, hsa-miR-9500, hsa-miR-5582-3p, hsa-miR-4720-3p, hsa-miR-3667-3p, hsa-miR-4524a-3p, hsa-miR-92a-2-5p, hsa-miR-3182, hsa-miR-4472, hsa-miR-4760-5p, hsa-miR-4525, hsa-miR-548at-5p, hsa-miR-27b-3p, hsa-miR-569, hsa-miR-605-3p, hsa-miR-1207-5p, hsa-miR-4753-3p, hsa-miR-30b-5p, hsa-miR-3074-5p, hsa-miR-3910, hsa-miR-3157-5p,
hsa-miR-624-3p, hsa-miR-6785-5p, hsa-miR-155-5p, hsa-miR-423-5p, hsa-miR-6507-5p, hsa-miR-6809-3p, hsa-miR-98-5p, hsa-miR-181d-5p, hsa-miR-335-3p, hsa-miR-6731-5p, hsa-miR-8061, hsa-miR-5698, hsa-miR-548e-3p, hsa-miR-513a-5p, hsa-miR-6734-3p, hsa-miR-4768-5p, hsa-miR-183-5p, hsa-miR-6798-5p, hsa-miR-5010-5p, hsa-let-7a-5p, hsa-miR-6829-3p, hsa-miR-625-5p, hsa-miR-4270, hsa-miR-128-3p, hsa-miR-6853-3p,
hsa-miR-548an, hsa-miR-7113-5p, hsa-miR-4665-5p, hsa-miR-7852-3p, hsa-miR-5692c, hsa-miR-548a-3p, hsa-miR-6077, hsa-miR-6732-5p, hsa-miR-100-3p, hsa-miR-3977, hsa-miR-149-3p, hsa-miR-29a-3p, hsa-miR-6883-5p, hsa-miR-495-5p, hsa-miR-4493, hsa-miR-6888-5p, hsa-miR-30d-5p, hsa-miR-30e-3p, hsa-miR-3681-3p, hsa-miR-6833-3p, hsa-miR-346, hsa-miR-5700, hsa-miR-4795-3p, hsa-miR-6778-3p, hsa-miR-4756-5p,
hsa-miR-124-3p, hsa-miR-181a-5p, hsa-miR-506-3p, hsa-miR-586, hsa-miR-8070, hsa-miR-6836-3p, hsa-miR-548g-3p, hsa-miR-3140-3p, hsa-miR-5706, hsa-miR-498-5p, hsa-miR-382-5p, hsa-miR-548av-3p, hsa-miR-3152-5p, hsa-miR-6126, hsa-miR-516b-5p, hsa-miR-4481, hsa-miR-4763-3p, hsa-miR-4739, hsa-miR-1275, hsa-miR-4297, hsa-miR-181c-5p, hsa-miR-30d-3p, hsa-miR-3686, hsa-miR-30a-3p, hsa-miR-4709-3p,
hsa-miR-6499-3p, hsa-miR-208a-5p, hsa-miR-27a-3p, hsa-miR-1271-5p, hsa-miR-30a-5p, hsa-miR-4728-5p, hsa-miR-17-3p, hsa-miR-3148, hsa-miR-4782-5p, hsa-miR-3185, hsa-miR-6083, hsa-miR-6832-3p, hsa-miR-8085, hsa-miR-656-3p, hsa-miR-96-5p, hsa-miR-4317, hsa-miR-6134, hsa-miR-548f-3p, hsa-miR-6868-3p, hsa-miR-103a-2-5p, hsa-miR-193b-5p, hsa-miR-4745-5p, hsa-miR-30e-5p, hsa-miR-181b-5p, hsa-miR-6837-5p,
hsa-miR-182-5p, hsa-miR-3614-3p, hsa-miR-208b-5p, hsa-miR-6754-5p, hsa-miR-4723-5p, hsa-miR-4504, hsa-miR-1299, hsa-miR-4685-5p, hsa-miR-7111-5p, hsa-miR-126-5p, hsa-miR-30c-5p, hsa-miR-1321, hsa-miR-6870-5p, hsa-miR-3944-5p, hsa-miR-6793-5p, hsa-miR-376a-5p, hsa-miR-216a-3p, hsa-miR-5190, hsa-miR-1277-5p, hsa-miR-581, hsa-miR-6721-5p, hsa-miR-548az-3p, hsa-miR-4441, hsa-miR-548ar-3p
